Organism: Mus musculus
Source: CellMarker 2.0
Tissue: Heart
Condition: normal

Marker genes (2):
- Cd68 (CD68 antigen): experiment (PMID 30872492)
- Pecam1 (platelet/endothelial cell adhesion molecule 1): experiment (PMID 30872492)

Cell type: Pan-macrophage, Heart
Papers: Two distinct interstitial macrophage populations coexist across tissues in specific subtissular niches. Science (New York, N.Y.) 2019 (PMID 30872492)
